# testis (part 3 of 12)

Organism: Mus musculus
Source: Alliance of Genome Resources curated wild-type expression
Aspect: anatomical structure

Genes expressed here, continued:
- Grik5: (TS23, RNA in situ); (TS28, RT-PCR)
- Maged1: (TS26, RT-PCR); (TS28, northern) PMID:11529682; 2 more
- Ptpn23: (TS28, northern) PMID:12051830; (TS26, northern) PMID:12051830
- Rin1: (TS28, knock-in reporter) PMID:24194600
- Tshz1: (TS23, RNA in situ)
- Hmga1: (TS23, RNA in situ); (TS23, RNA in situ) PMID:21267068; 2 more
- Adam34: (TS28, RT-PCR) PMID:12034510
- Satb1: (TS28, RT-PCR) PMID:24982181; (TS28, knock-in reporter) PMID:24194600; 1 more
- Dok5: (TS28, RT-PCR) PMID:19800350
- Oaz1: (TS28, RT-PCR)
- Cacna2d3: (TS28, knock-in reporter) PMID:24194600; (TS28, RT-PCR)
- Snf8 (SNF8, ESCRT-II complex subunit, homolog (S. cerevisiae)): (TS23, RNA in situ)
- Bcl11a: (TS28, RT-PCR) PMID:10757802; (TS28, RT-PCR) PMID:10744719; 1 more
- Pex2: (TS23, RNA in situ)
- AY339874: (TS28, northern) PMID:15526289
- Gipc3: (TS28, RT-PCR) PMID:11836631; (TS28, knock-in reporter) PMID:24194600
- Pttg1ip (pituitary tumor-transforming 1 interacting protein): (TS28, RT-PCR) PMID:12466854; (TS22, RNA in situ) PMID:12466854
- Cdk13: (TS28, knock-in reporter) PMID:31440507
- Rnmt: (TS23, RNA in situ) PMID:21267068
- Zbtb24: (TS23, RNA in situ)
- Ramp1: (TS28, knock-in reporter) PMID:24194600
- Mmrn1: (TS21, RNA in situ); (TS28, knock-in reporter) PMID:24194600
- Twsg1: (TS28, RT-PCR)
- Hsd17b4: (TS28, northern) PMID:9224647
- Timp4: (TS28, RT-PCR) PMID:11988080
- Zfp438: (TS23, RNA in situ)
- Ifitm7: (TS28, RT-PCR) PMID:18505827
- Ptprb: (TS28, RT-PCR) PMID:10557082
- Ywhah: (TS28, RT-PCR)
- Crabp1: (TS28, RT-PCR) PMID:16564520; (TS28, RT-PCR) PMID:19014927; 1 more
- Flt4: (TS28, northern) PMID:9012504
- Kif1a: (TS23, RNA in situ)
- Ss18l1: (TS28, immunohistochemistry) PMID:25824710
- Nol12: (TS28, northern) PMID:16430885
- Slc7a7: (TS28, knock-in reporter) PMID:24194600; (TS28, RT-PCR) PMID:17332066
- Pafah1b3 (platelet-activating factor acetylhydrolase, isoform 1b, subunit 3): (TS28, RT-PCR)
- Sulf1: (TS28, RT-PCR) PMID:17593974
- Sorcs2: (TS28, northern) PMID:11165493
- Pnldc1: (TS28, RT-PCR) PMID:27515512
- Mapk6: (TS28, western) PMID:20956558
- Cmtr2: (TS28, knock-in reporter) PMID:24194600
- Pax8: (TS28, RNase protection) PMID:8413205; (TS21, RNA in situ) PMID:39629665
- Zfp13: (TS28, northern) PMID:2452975; (TS23, RNA in situ)
- Pbrm1: (TS23, RNA in situ)
- B3gnt2: (TS28, northern) PMID:11210191; (TS28, RT-PCR)
- Cyp8b1: (TS28, RT-PCR) PMID:12745259
- Prss16 (serine protease 16 (thymus)): (TS28, knock-in reporter) PMID:24194600
- Sox13: (TS23, RNA in situ)
- Airn: (TS22, RT-PCR) PMID:20168089
- Etnk1: (TS28, knock-in reporter) PMID:24194600
- Tmem79: (TS28, knock-in reporter) PMID:24194600
- Lrp4: (TS21, RNA in situ) PMID:16434236; (TS23, RNA in situ); 1 more
- Mageb5: (TS28, RT-PCR); (TS22, RT-PCR)
- Zfp513: (TS23, RNA in situ)
- Akt1: (TS23, RNA in situ); (TS28, RT-PCR); 4 more
- Cisd1: (TS28, RT-PCR) PMID:17376863
- Nr2f6: (TS23, RNA in situ)
- Myo1h: (TS28, knock-in reporter) PMID:24194600
- Ddr1 (discoidin domain receptor family, member 1): (TS23, RNA in situ)
- Sh3gl3: (TS28, northern) PMID:10816441
- Lgals3: (TS28, knock-in reporter) PMID:24194600
- Rims3 (regulating synaptic membrane exocytosis 3): (TS28, knock-in reporter) PMID:24194600
- Gem: (TS23, RNA in situ) PMID:21267068
- Lrch1: (TS28, knock-in reporter) PMID:24194600
- Prss21: (TS28, RT-PCR) PMID:14583634; (TS28, RT-PCR) PMID:11259427; 1 more
- Ifnar2: (TS28, northern) PMID:11154225; (TS22, RNA in situ) PMID:12466854
- Vma22: (TS28, northern) PMID:16378758
- Sp5: (TS28, knock-in reporter) PMID:24194600; (TS20, RT-PCR) PMID:21654186
- Chd1l: (TS23, RNA in situ)
- Rnaseh2b: (TS28, immunohistochemistry) PMID:22579044
- Ddx21: (TS20, RNA in situ); (TS20, RNA in situ) PMID:19334288
- Spef1: (TS28, knock-in reporter) PMID:24194600
- Khdrbs3: (TS28, RT-PCR) PMID:18321792; (TS28, knock-in reporter) PMID:24194600
- Prm2: (TS28, RT-PCR) PMID:12060068; (TS28, RT-PCR) PMID:17130239; 2 more
- Cpap: (TS23, RNA in situ) PMID:21267068
- Golm2: (TS21, RNA in situ)
- Tmx2: (TS28, knock-in reporter) PMID:24194600
- Mrpl58: (TS28, RT-PCR) PMID:32987154; (TS28, knock-in reporter) PMID:24194600
- Cyp26a1: (TS28, RT-PCR) PMID:12745259; (TS28, RT-PCR) PMID:17332066; 1 more
- Yy2 (Yy2 transcription factor): (TS24, RT-PCR) PMID:19638226; (TS28, RT-PCR) PMID:27791185; 1 more
- Fbp1: (TS21, RNA in situ); (TS21, RNA in situ) PMID:19334288
- Chodl: (TS28, RT-PCR) PMID:12711387
- Bax (BCL2-associated X protein): (TS28, RT-PCR); (TS23, RNA in situ)
- Tespa1: (TS28, knock-in reporter) PMID:24194600
- Sacm1l: (TS28, knock-in reporter) PMID:24194600
- Calu: (TS28, northern) PMID:14980715; (TS28, northern) PMID:9218460
- Dkk3: (TS28, RT-PCR) PMID:10495270
- Klf5: (TS28, northern) PMID:9973612
- Morc1: (TS28, western) PMID:29329290; (TS23, RT-PCR) PMID:32274496; 3 more
- Tdpoz3: (TS28, RT-PCR) PMID:14693377
- Tssk5: (TS28, knock-in reporter) PMID:24194600
- Edn3: (TS28, RT-PCR) PMID:10194519
- Dlg5: (TS28, knock-in reporter) PMID:24194600
- Rad51c: (TS28, northern) PMID:11410366
- Rps19bp1: (TS28, knock-in reporter) PMID:24194600
- Syn2: (TS21, RNA in situ)
- Creb3l4: (TS27, northern) PMID:15938716; (TS23, RNA in situ); 3 more
- Thra (thyroid hormone receptor alpha): (TS23, RNA in situ); (TS28, knock-in reporter) PMID:24194600
- Rnf4: (TS28, northern) PMID:10849425
- Hdac2: (TS23, RNA in situ)
- Gla: (TS28, RT-PCR)
- Taf7: (TS23, RNA in situ); (TS23, RNA in situ) PMID:21267068
- Mrpl2: (TS28, RT-PCR) PMID:32987154
- Ednra: (TS28, RT-PCR) PMID:10194519; (TS23, RNA in situ); 1 more
- Hip1r: (TS28, northern) PMID:10613908
- Vav2: (TS28, northern) PMID:8710375; (TS28, RT-PCR) PMID:21072209
- Slc41a1: (TS28, knock-in reporter) PMID:24194600
- Mcm3ap: (TS28, RT-PCR) PMID:12466854; (TS22, RNA in situ) PMID:12466854
- Zbtb9 (zinc finger and BTB domain containing 9): (TS23, RNA in situ)
- Myt1l: (TS28, RT-PCR) PMID:15939374
- Aldoa: (TS28, knock-in reporter) PMID:24194600
- Fam72a: (TS28, knock-in reporter) PMID:24194600
- Smad2: (TS22, western) PMID:23034635; (TS23, western) PMID:23034635; 4 more
- Dlc1 (deleted in liver cancer 1): (TS28, RT-PCR) PMID:20199662; (TS28, western) PMID:20199662
- Arl9: (TS28, knock-in reporter) PMID:24194600
- Usp39: (TS20, RNA in situ); (TS20, RNA in situ) PMID:19334288
- Obox5: (TS23, RNA in situ)
- Gm6687: (TS28, RNA in situ) PMID:16847751; (TS28, RT-PCR) PMID:16847751
- Nlrp4c: (TS28, RT-PCR) PMID:15590904; (TS28, RT-PCR) PMID:21079677
- Nefh: (TS28, RT-PCR)
- Zfp142: (TS28, knock-in reporter) PMID:24194600
- Hjv: (TS28, knock-in reporter) PMID:24194600
- Brca2: (TS28, northern) PMID:9119389; (TS28, RT-PCR)
- Aadac: (TS21, RNA in situ)
- Bcor: (TS28, RT-PCR) PMID:17344103
- Tcp11: (TS28, northern) PMID:10568747
- Gucy1b1: (TS23, RNA in situ) PMID:21267068
- Cxcr3: (TS28, RT-PCR)
- Ccdc88c: (TS28, knock-in reporter) PMID:24194600
- Clpx (caseinolytic mitochondrial matrix peptidase chaperone subunit): (TS28, knock-in reporter) PMID:24194600
- Rbbp7: (TS23, RNA in situ) PMID:21267068; (TS28, RNase protection) PMID:7503932
- Alx1: (TS23, RNA in situ); (TS28, RT-PCR) PMID:22154806
- Ceacam16: (TS28, knock-in reporter) PMID:24194600
- Zfp97: (TS23, RNA in situ)
- Fdxacb1: (TS28, knock-in reporter) PMID:24194600
- Ptch1: (TS28, northern) PMID:8595881; (TS28, RT-PCR) PMID:16934747; 1 more
- Dtl: (TS28, RT-PCR) PMID:17107960; (TS28, RT-PCR) PMID:28818995
- Spint1 (serine protease inhibitor, Kunitz type 1): (TS28, RT-PCR) PMID:20152175
- Ppp2ca (protein phosphatase 2 (formerly 2A), catalytic subunit, alpha isoform): (TS23, RNA in situ); (TS28, western) PMID:17499977
- Efcab14: (TS28, knock-in reporter) PMID:24194600
- Tspan11: (TS28, knock-in reporter) PMID:24194600
- Dgkd: (TS28, RT-PCR) PMID:17021016
- Vps26c: (TS28, RT-PCR) PMID:12466854; (TS28, northern) PMID:9399594; 1 more
- Adarb1: (TS28, RT-PCR) PMID:12466854; (TS28, RT-PCR) PMID:23571754
- Slco5a1 (solute carrier organic anion transporter family, member 5A1): (TS28, RT-PCR) PMID:19043588
- Atf6b: (TS28, knock-in reporter) PMID:24194600
- Tmcc3: (TS21, RNA in situ)
- Raver1: (TS28, northern) PMID:16051233
- Odad3: (TS28, RT-PCR) PMID:38920681
- Gdap1: (TS28, knock-in reporter) PMID:24194600
- Gtf2f1: (TS23, RNA in situ); (TS20, RNA in situ); 1 more
- Capn7: (TS28, RT-PCR); (TS28, knock-in reporter)
- Pbx2: (TS21, RNA in situ); (TS28, RT-PCR) PMID:11335119; 1 more
- Stx18: (TS28, knock-in reporter) PMID:24194600
- Pdss2: (TS28, knock-in reporter) PMID:24194600
- Btbd9 (BTB domain containing 9): (TS23, RNA in situ)
- Radil: (TS21, RNA in situ) PMID:21148109
- 1700010I14Rik: (TS28, knock-in reporter) PMID:24194600
- Rab17: (TS28, western) PMID:22291024
- Bmp1: (TS23, RNA in situ)
- Gabrb1: (TS28, knock-in reporter) PMID:24194600
- Msx2: (TS23, RNA in situ)
- Sars1: (TS28, knock-in reporter) PMID:24194600
- P4hb: (TS28, knock-in reporter) PMID:24194600
- Tmem129: (TS28, knock-in reporter) PMID:24194600
- Trib1: (TS28, knock-in reporter) PMID:24194600
- Rbm39: (TS21, RNA in situ)
- Nat8f5: (TS28, knock-in reporter) PMID:24194600
- Igsf11: (TS28, knock-in reporter) PMID:24194600
- Ube2m: (TS28, knock-in reporter) PMID:24194600
- Zwilch: (TS28, knock-in reporter) PMID:24194600
- Trim68: (TS23, RNA in situ)
- En2: (TS23, RNA in situ); (TS28, RT-PCR)
- Rab39a: (TS28, knock-in reporter) PMID:24194600
- Sdhd: (TS28, RT-PCR) PMID:15939374
- Zfp524: (TS23, RNA in situ)
- Ifnar1: (TS28, RT-PCR) PMID:12466854; (TS22, RNA in situ) PMID:12466854
- Zfp825: (TS23, RNA in situ)
- Dnajc16: (TS28, knock-in reporter) PMID:24194600
- Borcs6: (TS28, knock-in reporter) PMID:24194600
- Cltrn: (TS21, RNA in situ)
- Zfp760: (TS23, RNA in situ)
- Tmem50b: (TS28, RT-PCR) PMID:18541381; (TS28, RT-PCR) PMID:12466854; 1 more
- Apln (apelin): (TS23, RNA in situ) PMID:21267068
- Prok1: (TS28, RT-PCR) PMID:12746324
- Tcf21: (TS20, RNA in situ) PMID:16844427; (TS21, RT-PCR) PMID:15533830; 13 more
- Wnk1: (TS28, RNA in situ) PMID:23451271
- Parpbp: (TS28, knock-in reporter) PMID:24194600
- Mir291b: (TS23, RNA in situ) PMID:21267068
- Ankrd26: (TS28, northern) PMID:18162531
- Pdlim1 (PDZ and LIM domain 1 (elfin)): (TS28, RT-PCR) PMID:11596114; (TS23, RNA in situ)
- Rrbp1: (TS28, northern) PMID:11167022
- M6pr: (TS23, RNA in situ)
- Casp2 (caspase 2): (TS28, RT-PCR)
- Ckb: (TS28, knock-in reporter) PMID:24194600
- Ing4: (TS23, RNA in situ)
- Calhm2: (TS28, knock-in reporter) PMID:24194600
- Lta4h: (TS28, knock-in reporter) PMID:24194600
- Rxrg: (TS23, RNA in situ)
- Cox17: (TS28, northern) PMID:12370308
- Tgm5: (TS21, RNA in situ)
- Rtn4: (TS23, RNA in situ)
- Agbl2: (TS28, RT-PCR) PMID:16952463
- Eps8: (TS28, northern) PMID:14565974; (TS28, RT-PCR) PMID:14565974; 1 more
- Zdhhc24: (TS28, knock-in reporter) PMID:24194600
- Il3: (TS28, knock-in reporter) PMID:24194600
- Ncbp2: (TS20, RNA in situ)
- Creb1: (TS23, RNA in situ)
- Dkk2: (TS28, RT-PCR) PMID:10495270
- Hectd2: (TS28, knock-in reporter) PMID:24194600
- Slc39a8: (TS28, knock-in reporter) PMID:24194600; (TS26, RT-PCR) PMID:17332066; 3 more
- Rhox5: (TS28, RT-PCR) PMID:17332066; (TS24, RT-PCR) PMID:17332066; 2 more
- Il11ra2: (TS28, RT-PCR) PMID:8973540; (TS28, RT-PCR) PMID:9073505; 1 more
- Akr1b1 (aldo-keto reductase family 1 member B): (TS24, RNA in situ) PMID:15226823; (TS28, northern) PMID:7851421
- Enah: (TS28, RT-PCR) PMID:1420303; (TS28, western) PMID:10069337
- Rcan3: (TS28, northern) PMID:11080588
- Arhgap19: (TS28, knock-in reporter) PMID:24194600
- Prss41: (TS28, RT-PCR) PMID:14583634
- Nck2: (TS28, northern) PMID:9737977
- Mrpl35: (TS28, RT-PCR) PMID:32987154
- Tbc1d8: (TS23, RNA in situ) PMID:21267068
- Marchf3: (TS28, knock-in reporter) PMID:24194600
- Spin1: (TS26, RT-PCR) PMID:23894536; (TS28, knock-in reporter) PMID:24194600; 1 more
- Trim21: (TS23, RNA in situ)
- Twf2: (TS28, knock-in reporter) PMID:24194600
- Dnali1: (TS28, western) PMID:24421334
- Tbx5: (TS23, RNA in situ)
- Cpb2: (TS21, RNA in situ); (TS20, RNA in situ)
- Zfp930: (TS28, knock-in reporter) PMID:24194600
- Usp29: (TS28, northern) PMID:10958632
- Serpinb6a: (TS28, RT-PCR) PMID:16175637; (TS28, RT-PCR) PMID:7608171; 4 more
- Spata24 (spermatogenesis associated 24): (TS28, northern) PMID:19515240; (TS28, knock-in reporter) PMID:24194600; 1 more
- Slc39a1: (TS28, RT-PCR) PMID:14525987; (TS28, northern) PMID:14525987
- Cstdc1: (TS28, RT-PCR) PMID:18391548; (TS25, RT-PCR) PMID:18391548; 2 more
- Eif4a3: (TS23, RNA in situ) PMID:21267068
- Dnmt1: (TS28, northern) PMID:9449671
- Igsf5: (TS28, RT-PCR) PMID:12466854
- Ace: (TS28, RT-PCR); (TS28, knock-in reporter) PMID:24194600
- S1pr4: (TS23, RNA in situ); (TS28, RT-PCR)
- Ubb: (TS28, RT-PCR) PMID:15265030
- Esr1: (TS24, RNA in situ) PMID:10330493; (TS28, RT-PCR); 1 more
- Dcun1d1: (TS28, northern) PMID:10777668
- Msra: (TS28, western) PMID:24191262
- Pltp: (TS28, RT-PCR) PMID:15832314
- Armc2: (TS28, knock-in reporter) PMID:24194600
- Il21 (interleukin 21): (TS28, knock-in reporter) PMID:24194600
- Siah1a: (TS28, northern) PMID:8404535
- Mrm3 (mitochondrial rRNA methyltransferase 3): (TS28, knock-in reporter) PMID:24194600
- Homer2: (TS28, RT-PCR) PMID:10493740
- Zfp595: (TS28, knock-in reporter) PMID:24194600
- Dstn (destrin): (TS28, western) PMID:15649475; (TS28, northern) PMID:11809832; 1 more
- Zfp950: (TS23, RNA in situ)
- Clip3: (TS23, RNA in situ)
- Masp1: (TS21, RT-PCR) PMID:32274496; (TS22, RT-PCR) PMID:32274496; 2 more
- Grap2: (TS28, western) PMID:9857184; (TS28, northern) PMID:9857184
- Hexb (hexosaminidase B): (TS28, knock-in reporter) PMID:24194600; (TS28, northern) PMID:7918686
- Stk4: (TS23, RNA in situ)
- Egr2: (TS23, RNA in situ)
- Nr4a3: (TS28, RT-PCR) PMID:10701778; (TS28, northern) PMID:10701778; 1 more
- Sos1: (TS28, northern) PMID:1631150
- Hoxa2: (TS28, RT-PCR)
- Acrv1: (TS28, RT-PCR) PMID:12060068; (TS28, RT-PCR)
- Adgrb3: (TS28, western) PMID:15225653
- Mapk8: (TS28, RT-PCR) PMID:21072209; (TS28, northern) PMID:10230788; 2 more
- Dnaaf6rt: (TS28, western) PMID:24421334; (TS28, RT-PCR) PMID:24421334
- Pole4: (TS23, RNA in situ)
- Kcnt1: (TS23, RNA in situ) PMID:21267068
- H2ax: (TS28, immunohistochemistry) PMID:39294378; (TS28, immunohistochemistry) PMID:32674113; 7 more
- Chrd: (TS28, northern) PMID:9782094; (TS28, northern) PMID:11401399
- Dmap1: (TS28, knock-in reporter) PMID:24194600
- H2-DMb1: (TS28, RT-PCR)
- Hmgb3: (TS23, RNA in situ)
- Mmp21: (TS28, RT-PCR) PMID:14691307
- C030029H13Rik: (TS28, RT-PCR) PMID:16901643
- Myo5b: (TS23, RNA in situ)
- Dtx4: (TS23, RNA in situ)
- Zfp831: (TS28, knock-in reporter) PMID:24194600
- Lhb: (TS28, RT-PCR)
- Gabra3: (TS28, RT-PCR)
- Jrk: (TS23, RNA in situ)
- Limk1: (TS28, RT-PCR); (TS23, RNA in situ); 1 more
- Angptl3: (TS28, knock-in reporter) PMID:24194600
- Zfp3: (TS23, RNA in situ)
- Mdk: (TS22, immunohistochemistry) PMID:7867507; (TS23, RNA in situ); 2 more
- Catsper1: (TS28, RT-PCR) PMID:25101494; (TS28, RT-PCR) PMID:29042633; 1 more
- Tprg1: (TS28, RT-PCR) PMID:18256694
- Pdha2: (TS28, RT-PCR) PMID:7510589
- Pnrc2: (TS23, RNA in situ)
- Ccl9: (TS28, RT-PCR)
- Rbl1: (TS21, RT-PCR) PMID:25142465; (TS21, RT-PCR) PMID:19864318; 4 more
- Tango2: (TS28, RT-PCR) PMID:14614146
- Meiob: (TS28, RT-PCR) PMID:20339383; (TS28, RT-PCR) PMID:26742488; 2 more
- H2-M2: (TS28, RT-PCR) PMID:18416856
- Ngf: (TS28, RT-PCR)
- Mrpl27: (TS28, RT-PCR) PMID:32987154
- Mrpl50: (TS28, RT-PCR) PMID:32987154
- Mmp10: (TS20, western) PMID:11869290
- Aldh1a2: (TS28, RT-PCR) PMID:8797830; (TS28, RT-PCR) PMID:17332066; 2 more
- Hsd3b3: (TS28, western) PMID:9075693
- Dcun1d5: (TS23, RNA in situ); (TS23, RNA in situ) PMID:21267068
- Tuba3b: (TS28, RT-PCR) PMID:34326397
- Angptl4: (TS28, northern) PMID:10698685; (TS28, northern) PMID:10866690; 2 more
- Trim3 (tripartite motif-containing 3): (TS28, knock-in reporter) PMID:24194600; (TS23, RNA in situ)
- Rab6a: (TS28, western) PMID:20360680
- Eps8l2: (TS28, knock-in reporter) PMID:24194600; (TS28, RT-PCR) PMID:14565974; 2 more
- Trpm1: (TS28, knock-in reporter) PMID:24194600
- Cryzl1: (TS28, RT-PCR) PMID:12466854
- Ropn1l: (TS26, RT-PCR) PMID:8842733; (TS28, RT-PCR) PMID:8842733
- Scrt1: (TS23, RNA in situ)
- Odc1: (TS28, knock-in reporter) PMID:24194600
- Skint5: (TS28, RT-PCR) PMID:18408721
- Mir7-2: (TS28, RT-PCR) PMID:17597072
- Pip4k2c: (TS28, knock-in reporter) PMID:24194600
- Cyp17a1: (TS26, immunohistochemistry) PMID:7588260; (TS25, RT-PCR) PMID:24105479; 41 more
- Sult1e1: (TS28, RT-PCR) PMID:9348232; (TS28, northern) PMID:7750469; 2 more
- Dcps: (TS28, knock-in reporter) PMID:24194600
- Atg3: (TS28, knock-in reporter) PMID:24194600
- Slc40a1: (TS28, knock-in reporter) PMID:24194600
- Gm2a: (TS28, northern) PMID:7713516; (TS28, northern) PMID:7980537
- Col6a4: (TS28, RT-PCR) PMID:21057832
- Elfn2: (TS28, knock-in reporter) PMID:24194600
- Cog3: (TS28, knock-in reporter) PMID:24194600
- Tmem45a: (TS21, RNA in situ)
- Urb1: (TS28, RT-PCR) PMID:12466854; (TS22, RNA in situ) PMID:12466854
- Zxdb: (TS23, RNA in situ)
- Zdhhc11: (TS28, knock-in reporter) PMID:24194600
- Cyp2r1: (TS28, RT-PCR) PMID:15752708
- Orc5 (origin recognition complex, subunit 5): (TS23, RNA in situ) PMID:21267068
- Pcbp3: (TS28, RT-PCR) PMID:12466854
- Trip12 (thyroid hormone receptor interactor 12): (TS23, RNA in situ)
- Eif2b4: (TS28, knock-in reporter) PMID:24194600
- Mrps16: (TS28, RT-PCR) PMID:32987154
- Rpl29: (TS28, northern) PMID:8224911
- Ylpm1 (YLP motif containing 1): (TS28, knock-in reporter) PMID:24194600
- Chrnb2: (TS28, knock-in reporter) PMID:24194600; (TS23, RNA in situ)
- Ccdc89: (TS28, RNase protection) PMID:14648848; (TS28, RNA in situ) PMID:14648848
- Ociad1: (TS28, RT-PCR) PMID:12889067
- Prkx: (TS28, RT-PCR) PMID:10729225
- Khdc3: (TS28, northern) PMID:12787504
- Col19a1 (collagen, type XIX, alpha 1): (TS21, RNA in situ); (TS28, RT-PCR) PMID:9202028
- Camk2n1os: (TS28, RT-PCR) PMID:20693275
- Dcun1d3: (TS23, RNA in situ)
- Fmo1: (TS23, RNA in situ)
- Slc26a7: (TS21, RT-PCR) PMID:19864314
- Etv1: (TS23, RNA in situ); (TS28, northern) PMID:9285689; 1 more
- Prkcsh: (TS28, knock-in reporter) PMID:24194600
- Vcan: (TS20, RNA in situ); (TS28, RT-PCR) PMID:8530092
- Vps35: (TS28, RT-PCR); (TS28, RT-PCR) PMID:8678978
- Ppp3ca: (TS23, RNA in situ)
- Lpcat2b: (TS28, knock-in reporter) PMID:24194600
- Dst: (TS28, knock-in reporter) PMID:24194600
- Tshz2: (TS23, RNA in situ)
- Ptbp2: (TS28, northern) PMID:11231079; (TS28, western) PMID:26391954
- Epgn: (TS28, knock-in reporter) PMID:24194600
- Rap2b (RAP2B, member of RAS oncogene family): (TS28, knock-in reporter) PMID:24194600
- Bak1: (TS28, RNase protection) PMID:11278671; (TS28, RT-PCR)
- Rab40c: (TS28, knock-in reporter) PMID:24194600
- Hnrnpab: (TS28, knock-in reporter) PMID:24194600
- Lhx9: (TS23, RT-PCR) PMID:32274496; (TS22, RT-PCR) PMID:32274496; 12 more
- Liph: (TS23, RNA in situ) PMID:21267068
- Sgip1: (TS28, knock-in reporter) PMID:24194600
- Firrm: (TS28, knock-in reporter) PMID:24194600
- Zdhhc25: (TS23, RNA in situ)
- Abhd2: (TS28, northern) PMID:15721306; (TS28, RT-PCR) PMID:11922611
- Azgp1: (TS28, RT-PCR)
- Abitram: (TS28, knock-in reporter) PMID:24194600
- Arrb1 (arrestin, beta 1): (TS28, knock-in reporter) PMID:24194600; (TS23, RNA in situ)
- Cerk: (TS28, northern) PMID:11956206
- Kcnip1: (TS28, RT-PCR) PMID:16112838
- Tpi1: (TS28, northern) PMID:2891503
- Zfp59 (zinc finger protein 59): (TS23, RNA in situ)
- Cables1: (TS28, northern) PMID:10896159
- Apex1: (TS23, RNA in situ) PMID:21267068; (TS28, RT-PCR) PMID:17784788
- Smcp: (TS28, RT-PCR) PMID:16024815
- Stxbp5l: (TS28, knock-in reporter) PMID:24194600
- Zcwpw1: (TS28, western) PMID:31453335; (TS28, RT-PCR) PMID:31453335
- Klhl26 (kelch-like 26): (TS23, RNA in situ)
- Rgl3: (TS28, northern) PMID:10869344
- Esyt3 (extended synaptotagmin-like protein 3): (TS28, knock-in reporter) PMID:24194600; (TS28, RT-PCR) PMID:27399837; 1 more
- Phf10: (TS23, RNA in situ)
- Zkscan8: (TS23, RNA in situ)
- Npff: (TS28, knock-in reporter) PMID:24194600
- Epor: (TS23, RNA in situ)
- Toe1 (target of EGR1, member 1 (nuclear)): (TS28, knock-in reporter) PMID:24194600
- Rrp8: (TS28, knock-in reporter) PMID:24194600
- Clic5: (TS28, knock-in reporter) PMID:24194600
- Mir433: (TS28, RT-PCR) PMID:29337408
- Ess2: (TS28, northern) PMID:9499415; (TS28, RT-PCR) PMID:14614146
- Ednrb: (TS28, RT-PCR) PMID:10194519; (TS28, northern) PMID:10392719
- Slc38a12: (TS28, knock-in reporter) PMID:24194600
- Tle3: (TS23, RNA in situ)
- Drd3: (TS28, RT-PCR)
- Stk10: (TS28, northern) PMID:8956278
- H2-T23: (TS28, RT-PCR) PMID:18416856
- Pygb: (TS20, immunohistochemistry) PMID:41811847; (TS21, immunohistochemistry) PMID:41811847
- Jund: (TS23, RNA in situ); (TS28, RT-PCR)
- Ptch2: (TS28, northern) PMID:16958114; (TS28, northern) PMID:9811851; 4 more
- Glcci1: (TS28, northern) PMID:12557054
- Fermt1 (fermitin family member 1): (TS28, RT-PCR) PMID:16876785
- Pid1: (TS21, RNA in situ)
- Gpr17: (TS28, knock-in reporter) PMID:24194600
- Trpm2: (TS22, RNA in situ) PMID:12466854
- Hoxc10: (TS28, RT-PCR)
- Dtna: (TS22, RT-PCR) PMID:12617826; (TS22, RT-PCR) PMID:15533830; 5 more
- Tdo2: (TS28, knock-in reporter) PMID:24194600
- Mrps14: (TS28, RT-PCR) PMID:32987154
- Srebf2: (TS23, RNA in situ)
- Klhdc7a: (TS28, knock-in reporter) PMID:24194600
- Trim39: (TS28, knock-in reporter) PMID:24194600; (TS23, RNA in situ)
- Manf: (TS28, RT-PCR) PMID:18718866; (TS28, northern) PMID:18718866; 1 more
- Arhgef10: (TS28, northern) PMID:12799088; (TS28, knock-in reporter) PMID:24194600
- Poldip2: (TS20, RNA in situ)
- Mapkapk2: (TS28, RT-PCR); (TS28, knock-in reporter) PMID:24194600; 1 more
- H2-D1: (TS23, RNA in situ); (TS28, RT-PCR); 1 more
- Osbpl5: (TS28, RT-PCR) PMID:27399837; (TS28, RT-PCR) PMID:12215260; 1 more
- Naa11: (TS28, RT-PCR) PMID:34355692; (TS28, RT-PCR) PMID:19246321; 2 more
- Mea1: (TS28, RT-PCR)
- Zkscan16 (zinc finger with KRAB and SCAN domains 16): (TS23, RNA in situ)
- H2ac1: (TS28, RT-PCR) PMID:24506885; (TS28, western) PMID:24506885
- Pld1: (TS20, RT-PCR) PMID:19864314; (TS28, knock-in reporter) PMID:24194600; 2 more
- Smoc2: (TS21, RNA in situ) PMID:19334288; (TS21, RNA in situ); 5 more
- Tdpoz5: (TS28, RT-PCR) PMID:14693377
- Slbp (stem-loop binding protein): (TS28, RT-PCR) PMID:26159997
- P3h1: (TS28, RT-PCR) PMID:19652424; (TS28, knock-in reporter) PMID:24194600
- Adam8: (TS28, knock-in reporter) PMID:24194600
- Myo1f: (TS28, RT-PCR) PMID:15112104
- Esrrg: (TS28, RT-PCR); (TS28, knock-in reporter)
- Cd8b1: (TS28, RT-PCR)
- Slc38a4: (TS22, RT-PCR) PMID:20168089
- Abhd17c: (TS23, RNA in situ) PMID:21267068
- Ccnt1: (TS28, western) PMID:19364821
- Mettl16: (TS28, knock-in reporter) PMID:24194600
- Sipa1 (signal-induced proliferation associated gene 1): (TS28, northern) PMID:7799964
- Zbtb4: (TS28, knock-in reporter) PMID:24194600; (TS23, RNA in situ)
- Selenoh: (TS28, northern) PMID:17337453
- Adgrf4: (TS28, knock-in reporter) PMID:24194600; (TS28, RT-PCR) PMID:22837050
- Cdk9: (TS28, knock-in reporter) PMID:24194600; (TS28, western) PMID:19364821; 1 more
- Plxnb1: (TS27, RNA in situ) PMID:15661641
- Ntn3: (TS23, RNA in situ)
- Mga: (TS23, RNA in situ)
- Mrps6: (TS28, RT-PCR) PMID:12466854; (TS28, RT-PCR) PMID:32987154
- Fzd6: (TS28, knock-in reporter); (TS28, RT-PCR)
- Lep: (TS28, RT-PCR); (TS28, knock-in reporter) PMID:24194600
- Gm61311: (TS27, RT-PCR) PMID:24048575; (TS28, RT-PCR) PMID:24048575; 2 more
- Krt2: (TS28, knock-in reporter) PMID:24194600
- Tmed3: (TS28, knock-in reporter) PMID:24194600
- Pkhd1l1: (TS23, RNA in situ)
- Asb8: (TS28, knock-in reporter) PMID:24194600
- Lrrc14: (TS28, northern) PMID:19720120
- Aqp3: (TS28, knock-in reporter) PMID:24194600
- Pim3: (TS28, northern) PMID:15199164
- Psmf1: (TS28, knock-in reporter) PMID:24194600
- Cnot2: (TS28, western) PMID:21741365
- Cnot10: (TS28, western) PMID:21741365
- Antkmt: (TS28, knock-in reporter) PMID:24194600
- B4gat1: (TS28, knock-in reporter) PMID:24194600
- Hibadh: (TS28, knock-in reporter) PMID:24194600
- Rabl6: (TS28, knock-in reporter) PMID:24194600
- Pgrmc1: (TS23, RNA in situ)
- Triml1: (TS28, northern) PMID:19156909
- Spry2: (TS21, RNA in situ); (TS28, northern) PMID:10074434
- Tspan18: (TS28, knock-in reporter) PMID:24194600
- Tubb2b: (TS28, RT-PCR) PMID:26105993; (TS28, RT-PCR) PMID:20466094
- Eci2: (TS28, knock-in reporter) PMID:24194600
- Gcna: (TS27, immunohistochemistry) PMID:12810604; (TS27, immunohistochemistry) PMID:15749075; 4 more
- Ltbp3 (latent transforming growth factor beta binding protein 3): (TS20, RNA in situ)
- Erbb3: (TS23, RT-PCR) PMID:32274496; (TS22, immunohistochemistry) PMID:10545246; 6 more
- Prdx6: (TS28, northern) PMID:10395907
- Rora: (TS28, knock-in reporter) PMID:24194600; (TS28, northern) PMID:7838156; 2 more
- Macf1: (TS23, RNA in situ)
- Mov10l1: (TS28, RT-PCR) PMID:21079677; (TS28, northern) PMID:11397016; 1 more
- Enpp5: (TS28, knock-in reporter) PMID:24194600
- Nabp1: (TS21, RNA in situ); (TS28, RT-PCR) PMID:23459151; 1 more
- Dmbt1: (TS28, northern) PMID:10444583
- Ext2 (exostosin glycosyltransferase 2): (TS28, northern) PMID:9232192
- Cds2: (TS28, northern) PMID:16023307
- Psenen (presenilin enhancer gamma secretase subunit): (TS23, RNA in situ)
- Bpifb3: (TS28, knock-in reporter) PMID:24194600
- Fam110d: (TS23, RNA in situ) PMID:21267068
- Map4: (TS28, northern) PMID:9626500
- Zfp334: (TS28, knock-in reporter) PMID:24194600; (TS23, RNA in situ)
- Gfra2: (TS28, northern) PMID:9452475
- Chdh: (TS28, knock-in reporter) PMID:24194600
- Tbx4: (TS28, knock-in reporter) PMID:24194600; (TS23, RNA in situ)
- Med1: (TS28, knock-in reporter) PMID:24194600; (TS28, northern) PMID:12093747; 1 more
- Tcp1: (TS28, northern) PMID:1991558; (TS28, northern) PMID:9268631; 1 more
- Atr: (TS28, western) PMID:8843195; (TS28, northern) PMID:8843195; 1 more
- Zfp719: (TS23, RNA in situ)
- Pycr1: (TS28, knock-in reporter) PMID:24194600
- Pkia: (TS28, RT-PCR)
- Trmt2a (TRM2 tRNA methyltransferase 2A): (TS28, RT-PCR) PMID:14614146
- Atn1 (atrophin 1): (TS28, knock-in reporter) PMID:24194600; (TS28, northern) PMID:9070948
- T: (TS28, RT-PCR) PMID:34686326
- Ing3: (TS23, RNA in situ)
- Hba: (TS28, northern) PMID:8838797
- Fkbp8: (TS28, western) PMID:25077969
- Csrnp3: (TS28, RT-PCR) PMID:17433858; (TS28, northern) PMID:17726538
- H2-DMa: (TS23, RNA in situ); (TS28, RT-PCR)
- Umodl1: (TS28, RT-PCR) PMID:12466854
- D11Pas75: (TS28, RT-PCR) PMID:12383505
- Naa12: (TS28, RT-PCR) PMID:34355692
- Myct1: (TS21, RNA in situ)
- Cyyr1: (TS28, RT-PCR) PMID:12466854
- Acss2 (acyl-CoA synthetase short-chain family member 2): (TS20, RNA in situ) PMID:12049778; (TS21, RNA in situ) PMID:12049778; 3 more
- Lhx8: (TS28, RT-PCR) PMID:19014927; (TS28, RT-PCR) PMID:16564520
- Psmd9: (TS28, RT-PCR) PMID:15939374
- Dsc2: (TS28, RT-PCR)
- H2-Q1: (TS28, RT-PCR) PMID:18416856
- Hltf: (TS23, RNA in situ)
- Agpat1 (1-acylglycerol-3-phosphate O-acyltransferase 1): (TS28, knock-in reporter) PMID:24194600
- Aire: (TS23, RNA in situ); (TS22, RNA in situ) PMID:12466854
- Ube2c: (TS28, knock-in reporter) PMID:24194600
- Zfp105: (TS23, RNA in situ)
- Zfp961: (TS28, knock-in reporter) PMID:24194600
- Sox14: (TS28, RT-PCR); (TS23, RNA in situ)
- Pxn: (TS28, western) PMID:9712867; (TS28, RT-PCR) PMID:9712867; 1 more
- Crtc1: (TS28, RT-PCR) PMID:24982181
- Mib2: (TS28, northern) PMID:17987667; (TS28, northern) PMID:15824097; 1 more
- Rabl2: (TS28, knock-in reporter) PMID:24194600
- Klf6: (TS28, northern) PMID:10570007; (TS23, RNA in situ)
- Zdhhc3: (TS23, RNA in situ); (TS28, knock-in reporter) PMID:24194600
- Gosr2: (TS28, knock-in reporter) PMID:24194600
- Lima1: (TS28, RT-PCR) PMID:11179679; (TS28, western) PMID:11179679; 1 more
- Snrnp200: (TS28, knock-in reporter) PMID:24194600
- Hspa13: (TS28, RT-PCR) PMID:12466854
- Dlx2: (TS23, RNA in situ)
- Crhr2: (TS28, RT-PCR) PMID:15514029
- Wars1: (TS28, knock-in reporter) PMID:24194600
- Enkd1: (TS28, knock-in reporter) PMID:24194600
- Lpar2: (TS28, northern) PMID:20458606; (TS28, northern) PMID:11313151
- Thap7: (TS23, RNA in situ)
- Ptpn11: (TS28, RT-PCR)
- Klf17: (TS23, RNA in situ)
- Rbmy: (TS28, RT-PCR) PMID:12023983; (TS28, RT-PCR) PMID:9384609; 7 more
- Zfp46: (TS23, RNA in situ)
- H2-Q4: (TS28, RT-PCR) PMID:18416856
- Entpd5: (TS21, RNA in situ) PMID:19334288; (TS21, RNA in situ); 1 more
- Ncor1: (TS23, RNA in situ)
- Nuf2: (TS20, RNA in situ) PMID:19334288; (TS20, RNA in situ)
- Avpr1a: (TS28, RT-PCR)
- Tmem35a: (TS23, RNA in situ) PMID:21267068
- Fblim1: (TS28, northern) PMID:14757752; (TS23, RNA in situ)
- Rbms2: (TS20, RNA in situ)
- Plppr4: (TS21, RNA in situ)
- Csrp3: (TS22, RNA in situ) PMID:11044607; (TS23, RNA in situ)
- Taf4b: (TS23, RNA in situ); (TS28, RT-PCR) PMID:24982181; 1 more
- Atg4b: (TS28, knock-in reporter) PMID:24194600
- Slfn1: (TS28, knock-in reporter) PMID:24194600
- Ube2e2: (TS28, knock-in reporter) PMID:24194600
- Dcn: (TS22, RT-PCR) PMID:20168089; (TS28, northern) PMID:11152695; 1 more
- Mcoln1: (TS28, northern) PMID:11897010
- Tmtc4 (transmembrane and tetratricopeptide repeat containing 4): (TS28, knock-in reporter) PMID:24194600
- Adam2: (TS28, RT-PCR); (TS28, RT-PCR) PMID:29329290
- Islr2: (TS21, RNA in situ)
- Nudt19: (TS24, RT-PCR) PMID:17332066; (TS27, RT-PCR) PMID:17332066; 2 more

Identifier: EMAPA:17972
Parent terms: is a gonad; is a organ; is a male reproductive gland or organ; part of male reproductive system
Child terms with annotated genes: mediastinum testis (3); rete testis (27); seminiferous cord (806); interstitium of the testis (307); tunica albuginea of testis (18); primary sex cord (928); developing vasculature of testis (56); vasculature of testis (26); seminiferous tubule (775); testis cortical region (7); testis medullary region (6); testis mesenchyme (48); testis epithelium (83)
